dopamine:sodium symporter activity
Xenopus laevis, Gene Ontology annotations

Enables the transfer of a solute or solutes from one side of a membrane to the other according to the reaction: dopamine(out) + Na+(out) + Cl-(out)= dopamine(in) + Na+(in) + Cl-(in).

Identifier: GO:0005330
Synonyms: dopamine transmembrane transporter activity; dopamine:sodium:chloride symporter activity; sodium/dopamine symporter activity
Parent terms: is a monoamine transmembrane transporter activity; is a sodium:chloride symporter activity
Aspect: molecular function
Evidence codes: IEA electronic annotation

Genes annotated directly (1):
- slc6a3.S (solute carrier family 6 (neurotransmitter transporter), member 3 S homeolog): enables, IEA
